# GAND syndrome

Organism: Danio rerio
Source: Alliance of Genome Resources disease annotations
Evidence codes: IEA electronic annotation

An autosomal dominant intellectual developmental disorder that is characterized by global developmental delay apparent from infancy, with motor delay and moderate to severely impaired intellectual development and that has material basis in an autosomal dominant mutation of the GATAD2B gene on chromosome 1q21.3.

Associated genes (1):
- gatad2b (GATA zinc finger domain containing 2B): implicated via orthology, IEA based on GATAD2B (Hsa), Gatad2b (Mmu)

Identifier: DOID:0070048
Synonyms: autosomal dominant intellectual developmental disorder 18; autosomal dominant mental retardation 18; autosomal dominant non-syndromic intellectual disability 18; GAND; MRD18; SEVERE INTELLECTUAL DISABILITY-POOR LANGUAGE-STRABISMUS-GRIMACING FACE-LONG FINGERS SYNDROME
Parent terms: is a autosomal dominant intellectual developmental disorder
